Gene list: PIM3
Species: Homo sapiens
Database: Harmonizome dataset KEA Substrates of Kinases
Description: Pim-3 proto-oncogene, serine/threonine kinase. The protein encoded by this gene belongs to the Ser/Thr protein kinase family, and PIM subfamily. This gene is overexpressed in hematological and epithelial tumors and is associated with MYC coexpression. It plays a role in the regulation of signal transduction cascades, contributing to both cell proliferation and survival, and provides a selective advantage in tumorigenesis. [provided by RefSeq, Jun 2012] (NCBI Entrez Gene Database, 415116)
Link: http://www.ncbi.nlm.nih.gov/gene/415116
Set type: kinase
Association: substrate-kinase associations from low-throughput or high-throughput phosphoproteomics data
Measurement: association by data aggregation

Genes (1):
- BAD (BCL2 associated agonist of cell death)
